biogenic amine metabolic process
Sus scrofa, Gene Ontology annotations

The chemical reactions and pathways occurring at the level of individual cells involving any of a group of naturally occurring, biologically active amines, such as norepinephrine, histamine, and serotonin, many of which act as neurotransmitters.

Identifier: GO:0006576
Synonyms: biogenic amine metabolism; cellular biogenic amine metabolic process
Parent terms: is a amine metabolic process
Child terms with annotated genes: histamine metabolic process (2); catecholamine metabolic process (13); polyamine metabolic process (14); biogenic amine biosynthetic process (19); phenylethylamine metabolic process (2)
Aspect: biological process
Evidence codes: IEA electronic annotation

Genes annotated directly (2):
- MAOA (monoamine oxidase A): involved in, IEA
- MAOB (monoamine oxidase B): involved in, IEA

Further genes annotated to more specific terms (29):
A0A8W4FIZ9, AMD1, AOC1, AZIN1, AZIN2, COMT, DAO, DBH, DDC, DHPS, EDNRA, GCH1, HDC, HNMT, INSM1, LOC100520618, ODC1, PAOX, PNMT, RNF180, SAT1, SAT2, SLC1A1, SMOX, SMS,
SRM, TGFB2, TH, TOMT
